Gene list: Nfe2l2
Species: Mus musculus (genes given as human orthologs)
Database: Harmonizome dataset JASPAR Predicted Mouse Transcription Factor Targets 2025
Description: nuclear factor, erythroid 2-like 2. This gene encodes a transcription factor which is a member of a small family of basic leucine zipper (bZIP) proteins. The encoded transcription factor regulates genes which contain antioxidant response elements (ARE) in their promoters; many of these genes encode proteins involved in response to injury and inflammation which includes the production of free radicals. Multiple transcript variants encoding different isoforms have been found for this gene. [provided by RefSeq, Jan 2012] (NCBI Entrez Gene Database, 4780)
Link: https://ncbi.nlm.nih.gov/gene/18024
Set type: transcription factor
Association: target gene-transcription factor associations predicted using known transcription factor binding site motifs
Measurement: association by computational motif search

Genes (2500):
SPIN2B, PRAMEF7, KRTAP4-5, SYCP3, VN1R5, ZNF34, PRL, DEFA6, SSX4B, OR5P2, CSTA, SLC22A9, CLDN34, OR5B3, OR4C15, SERPINA3, MSANTD5, TAS2R14, SERPINB9, ZNF429, OR8G5, OR8K3, MAGEA10, TRIM5, LOC107987479,
LILRB5, OR4X2, KRTAP4-3, GSDMA, IFNA7, SPOP, RBMY1D, FAM9B, SLCO1A2, FBXW12, OR14C36, MRGPRX1, OR2T5, H2AL3, KLK1, OR2AG2, ORM2, OR4B1, OR7G1, H2BC13, LY6S, SULT2A1, CYP3A5, GSDMC, MNDA,
OR10A3, RNASE3, CD200R1, OR10AG1, EIF1AY, POTEA, OR7E24, KRTAP13-3, BCL2A1, DDX59-AS1, ALYREF, CLCN4, ZNF233, NLRP4, SERPINA1, H2AB2, CD209, APOL3, AOC1, PCDHB5, OR5AL1, CLEC4C, FPR2, GAL3ST3, GBP6,
OR7G2, OR4A16, STS, AKAP17A, S100A9, OAS1, OR52N2, SEC14L3, CELA3A, ERVFRD-1, VN1R4, PPP1R2B, GSTM1, CCL8, AADACL4, OR8H3, TNFRSF10D, OR10A2, TAS2R10, KLRB1, CCL21, KBTBD12, KRTAP4-12, HAVCR1, HSD3B1,
OR10G3, CYP4F12, KRTAP10-11, SLFN12L, RDH16, OR5P3, UGT1A7, OR5H15, SPATA31H1, OR8D1, SLFN11, TELO2, GZMB, OR9K2, HBA2, SLC38A1, NLGN4Y, IFT70B, OR10Q1, OR4C45, CD300LF, OR7D4, ARHGEF6, NLRP1, BPNT1,
RTL8C, TAAR8, TPCN1, SPAM1, CCL27, HEMGN, PCDHB16, PNKD, ZRSR2, LMBR1, ENPP7, MLXIPL, CES2, SYT14, CALML5, NT5DC3, CTAG1B, TRMU, HNRNPL, OR5AC2, DDX18, OR5AN1, OR2AJ1, SPINK9, KHDC1L,
PRSS2, OR3A1, OR5M11, OR2H1, ASDURF, CCT6B, GBP2, ENDOU, ADH7, GNPDA1, LY6L, XRN2, SECTM1, H4C15, PRR23B, SPCS3, RPS21, CLEC2D, SLC27A2, CORIN, DYNLT1, ZNF845, FA2H, DYNLT2, MCUB,
NAP1L2, CD1D, TCL1B, CXADR, SYCP2, DDX56, KLRC1, H2AC4, DSG1, CHAC1, OR4C46, SLC22A13, SREBF1, OR2A1, NNT, CPA4, BPIFA1, MIDN, CHIA, ANGEL1, TAF9, MSRA, OR5T2, GAD2, OR6B3,
PPP4R3C, NUDT16, ALDH1A1, HBQ1, UBL4A, OR9I1, ITIH6, KNG1, OR11H7, OR52E6, TMPRSS15, DPEP2, SLC12A3, GPA33, SSTR5, TEX19, COL6A3, ACOT9, UGT1A3, OR2D2, ZWINT, TMT1A, CASP12, KLK6, ANO7,
OXCT2, PLPP6, CMBL, MPEG1, NANOS2, ARHGAP40, ZNF830, CHRNA4, STRA6, ACOT1, OR52B6, TSLIG3A, TRIT1, CDH17, PCBD2, FAM181A, TMEM125, SGK3, ABCF3, CCDC200, QRSL1, OR7A17, CRYBA2, MPZ, DRC10,
PRSS54, FAM180A, SLC48A1, GIMAP8, ATPAF1, CCDC62, OVCH2, OR5T3, CNTN6, NECAB1, ROS1, CCDC179, ABCA8, CD46, RDH13, PLA2G10, GPAM, ADGRF1, KANSL1, OR4C6, CAPN10, NDUFB6, FZR1, OAS2, LRIG3,
RETNLB, SENP2, ATP1B4, ELL, ALDOB, DCUN1D1, VAMP5, CTXN3, SCO2, CDCA5, ZFPL1, FCRLB, ANXA2, MEMO1, SLC29A3, PEDS1, CAPN2, ISOC2, SLC25A22, LIX1, GMNN, SAMD11, MS4A6A, TXNRD3, ALDH3B2,
CBR1, MMP1, OR51F1, OR1J4, REG1B, MMP3, MYH15, OR8B12, CNTF, AKR1B10, KIF4A, FCGR2C, FER1L6, KIN, POLR1A, LEFTY1, NNMT, NR1D1, AMOTL1, CRY2, GSE1, PPP1R15B, SIRPB1, IL17F, CDC20B,
PLA2G2E, NUP50, MYO7B, SH2D3C, SFTA2, PTRH1, NHLRC1, OR5AR1, ADCY8, ERMAP, BTBD17, IRGM, FEM1C, PCNX2, PRDM14, KRTAP5-2, TMEM63C, GDF2, PRPF18, OR51V1, EVI2B, LGALS3, CYB5R4, THAP2, KLC3,
USP28, RAET1E, CEP170B, WDR49, SPTLC1, PDZD7, ADAMTS1, PZP, ZNF780A, OR10G9, SULT1C4, PPBP, SPMAP2, MAGEB6, CLCA4, OR4K15, ANG, ALPP, FUT7, RORA, ZFAND4, PPP1R14A, RIMBP2, MYL9, POLE4,
ZNF561, ALOX12B, XRN1, CAPN9, BTBD3, LOC112694756, SUMF2, IL11, SERPINB3, HEATR3, MAGEB2, CYP8B1, KCNG4, UBB, GGT5, HELQ, MRPS18C, PTGES, GPNMB, CXCL10, VPS37C, CCR1, BOLA2B, GPX2, SND1,
NMS, CXXC1, SHROOM4, TMEM270, FSCN2, POLR2J3, NLRP9, FLT3LG, P4HA3, YIF1A, REC114, RBP3, C1QTNF2, PPM1F, LY6G6F, BBLN, IQCK, MYG1, SLC13A3, TMEM54, TOMM70, ZNF212, COX4I2, MPG, DENND1B,
RSBN1L, LIN7A, AK1, GMFB, OR10AD1, RNF19A, TDRD7, ARRDC1, EHBP1, SRXN1, TMEM167A, ATOSB, ENTPD4, PDIA2, CPT1C, SMIM44, CCDC188, SLC17A3, EPX, PDPK1, NMNAT2, TAS2R38, TRMT9B, CIMIP1, EEF1E1,
SERAC1, RPL15, ZNF239, THBS1, TTC34, SLTM, MMAB, RBMS3, UFL1, ARHGAP44, SLC45A4, OR52D1, ACAD10, MYO1E, PGLYRP3, RSU1, OR4F17, FNDC11, FAM110A, OR51B6, KY, CNGB1, RASSF3, SH2D7, LSMEM2,
ADAMTSL2, SRPRA, SYNGAP1, TRPM2, UBA3, MPP3, ATP6V0A2, EIF1, KRT26, SDHAF2, ABCD4, CSTF2, PDE4D, KRTAP29-1, TGFBI, NAALADL1, NLRC4, TANK, SMIM35, CSF3, TNN, HYPK, ADGRG1, MTLN, PGF,
OLA1, RNF133, GPAT4, CYP20A1, SCG2, PBLD, DEUP1, PLEKHB2, DNAL4, SLC3A1, SLURP1, EIF2S1, ATP6V1D, ATG4A, GFRA4, C5AR2, IFIT3, PCDHA9, KCNA10, CCDC154, OR11H4, ABCB8, PRDX5, APIP, SSTR2,
TIMP4, TAGAP, LDHC, SMCO3, ZMYND10, RTN4IP1, HPSE, TXLNB, SAC3D1, PHGDH, LRRC57, LIN7B, PRPS1L1, CDC42SE1, OR5D18, KRT24, RPL22, TEX13D, FRK, HOOK2, OR1D2, TAFAZZIN, KCNN1, PLSCR1, ATF4,
SCNN1G, TAS2R13, DNAJA3, VASN, JPT2, RASL11B, MUC3B, MRPL16, JMJD1C, OR4C12, KLHL31, MYBPH, MTCL3, IL22RA1, OTOS, CPSF3, ARSJ, MTX3, ALG6, OR14A2, HMCN1, CNKSR1, CROCC2, ASIC3, CLEC4A,
STK25, AKR1A1, PABIR2, IGDCC3, HSP90B1, SLC6A20, SYT8, CRLF2, PRR11, HACD4, CHGA, CCDC78, MBL2, COMMD9, KCNC1, HNRNPF, CCDC68, SLC49A3, WDFY4, ZNF583, TALDO1, ST20-MTHFS, LY6K, KRTAP11-1, TMEM225,
EPN3, SLC7A11, TAOK3, CD8B2, IL4R, CLEC2L, ZNF770, BPIFA3, RNFT1, RNF183, AKT2, INSL5, IL23R, CDH23, PKD1L2, RTN3, STIL, TM6SF1, CNOT12, CHMP6, UBP1, MAP3K8, REG1A, OR4E1, TMEM74B,
UGT1A1, UCMA, SCGB1D1, YIPF7, COL6A5, RNLS, OR8I2, CRPPA, ZSWIM4, PSME2, SMIM20, MMP7, CCL2, LSM2, GPX3, CNRIP1, TRPV2, PTRH2, EXOC8, SPRTN, HDAC11, VBP1, PLEKHG5, PCDHGB5, SDR42E2,
KIAA0319, DOCK2, CLDN1, CES1, CD302, COQ8A, B3GNT4, TRIM43B, SPATA31F1, ZNF892, BCL6B, CFAP300, HAUS7, TACR1, RBM5, EPB42, KLF12, DDIT4, SLC7A3, PCDHB4, ARHGAP9, GPR3, USP6NL, RINT1, ALPK3,
RPP40, RGSL1, NTRK2, TOR4A, MTARC2, WNT7B, TOR1AIP2, BHLHE22, RPS20, ANKRD35, MSH4, OAS3, PRNP, CPNE2, DYRK1B, PUS1, HTR2C, TTC16, KCNIP1, WDR37, SMIM43, ZNF358, POT1, ISG20, PANX3,
CSDC2, SPACA3, EPOR, PPP4R4, TAS2R16, CDK15, MINAR2, SLC25A37, MAGEB18, OR52L1, ST3GAL4, AANAT, ATP5F1C, LCE5A, GPX8, TFAP4, GKN1, APH1B, OR6K6, OR10W1, ELOF1, SASH3, DNAJB1, TECR, FAM50A,
TTC38, ATP5MGL, LRPPRC, TSPAN11, POU2AF2, DEFB119, ISL2, RAB1A, EMC7, KIF1A, CAPSL, RAB43, RAB27B, GABRB3, HRNR, ENY2, SULT1B1, LGALS12, GP2, TGFBR2, TMC1, SAP18, DEFB129, TNFSF14, FGF23,
TPH2, EVA1B, KCNK2, UBE2M, BANF2, MISP3, RHPN1, CEP43, ADAMTS4, POLR2F, PSTPIP1, ARID3C, MS4A12, OR6C1, KIF3A, STK24, PLEKHO2, TLE5, WDR82, LIM2, FMO4, NLRC5, CLDN20, TGFB3, KNDC1,
TOGARAM2, UBR1, FIGN, CARD19, CDK4, YWHAZ, SLC5A4, ERC2, CLTB, VAT1L, ACKR2, ATP6V0A4, HELZ2, KCNK3, HORMAD2, FBXL2, CBX7, MGP, CHST4, OR8G3, POGZ, UCKL1, LGSN, WRN, DCTN3,
UBL4B, HUS1B, ZNHIT3, CLEC4M, PTGS2, KRT5, PSD4, NMUR1, ACOD1, ZNF724, SLC30A1, SACK1D, DNAJC7, ATG4B, ERMARD, RBM33-DT, OR5D14, SLC16A2, EMP1, FAM111A, TTC8, SLC4A10, CREB3L4, NUTF2, SERPINB6,
KCNS1, PCDHGA5, MAPK8IP3, DCAF8L1, TRIM32, NDUFAB1, WAS, BSND, PER1, SPMAP1, ANXA1, TTL, OR2A14, KRT6C, OPA3, GREM2, SS18L2, TARM1, SLC60A2, OR51I2, SPNS1, SLC9A7, CRYBB3, MROH2A, QRFPR,
PDE4B, EXOSC4, TNNI3, SCARB2, GNA13, OR10C1, FAM131A, UBXN11, METTL18, SMIM31, RPP38, ADGB, OR4Q3, CXCL3, MUL1, TBPL2, MGAT5, MXRA8, CYP4F8, FEZF1, NAA10, ARHGAP4, LYSMD3, CNIH4, DUS2,
ST3GAL2, RNF220, TNRC6B, MRPS27, PTCD2, PLPPR1, CD55, DEFB121, PACRG, PRKN, CTNND2, UBE2E3, CTC1, CHRDL1, UBA7, ARMC2, TPBG, MAP10, CLDN6, RTL3, KLHL4, GPR88, SERPINB1, PI4KA, PPY,
INMT, PNRC2, PSRC1, MAPK1IP1L, TTI1, RPRD1B, MYO3B, TPD52, ABHD12B, TMEM190, TBK1, MRPS2, RPL22L1, SNRPA1, TMEM37, LPIN3, SLC15A3, ALKBH2, TIMP3, MARS2, ABCB6, TBX21, ANXA4, GDNF, KRT14,
SENP3, PKD1, MEF2B, RFXANK, BORCS8, ZBTB12, ATP5MJ, MSMB, TUBB, EIF6, CIMAP2, ANKRD37, NARS1, CLDN18, SLC5A10, RNF113A, MMACHC, RPS16, ETNK1, DPH7, GPR183, DPM3, NUDT11, MYADM, SLC35E4,
PRKCG, STK4, OTUD6B, RPA3, UMAD1, CYP19A1, PSMD7, TMEM68, LIN9, WFIKKN2, PTPN2, AGAP2, PLSCR3, SLC44A2, ADAT3, NTRK1, SAMD5, KICS2, ASAP3, CDK19, SFXN5, NMU, SYT12, DMD, ZSWIM3,
RHOT2, SPICE1, ARHGEF16, PCLO, WNT8A, MIOS, ABCC12, CIRBP, VPREB1, XRCC4, ILF2, SPMIP11, BPHL, TRAM1, DCDC2B, CSTPP1, SLC51B, TUBA1B, WDR75, ZNF226, ASS1, NFAM1, USP50, SH3BGRL, PLA2G4A,
DNAI3, PLEKHG4, SMIM40, RARS1, PXMP4, OR4K1, ADCK2, HAP1, OCIAD2, PHKG1, CHP2, MZB1, CTTN, PLAA, SMIM13, MIS18A, COQ5, HSBP1L1, GPD2, RPL3, CLASP1, SLCO6A1, TAF7L, ZNF605, SKOR2,
NHSL3, NODAL, FOXD4, SKI, CEP295, DKKL1, LPAR2, HSD17B2, EIF2B3, MASTL, DNAH7, HOXD11, GK, TM4SF19, TAFA4, TPSB2, AHR, OR56B1, CYP27B1, TSBP1, IQCC, CNGA4, GTF2H5, NAV2, FCER1G,
OR4D1, TMEM204, BBS5, ADAD2, TIRAP, PDIA3, CATSPER2, CIMAP1A, ITGAX, PDLIM2, FNDC9, GNMT, NUP155, LAIR1, ERICH3, TTC39A, TBXA2R, ZBTB47, UBE2J2, ACTR10, ACTN3, MVK, TYW2, AP1G1, NKIRAS1,
TNFAIP1, IFT20, GUCA1B, CSF1R, HMGA1, TMEM175, GAK, SH3RF1, UBE2E2, OR1A2, SNX19, TSPAN10, HAPSTR1, EXTL2, SLC30A7, ACOT8, PRR16, APEX2, POU2AF3, GAB3, ASB17, GATA4, GP6, LENEP, RARRES2,
PSMA1, DDN, RIPOR2, TRAF3, MRGPRF, COPS8, EIF4E, ADAM7, SEPHS2, AKAP14, TNKS2, IL1R1, TMEM273, HACL2, SLC31A2, TMPRSS11F, ACTL7A, MYH8, DNAJC18, DQX1, SASS6, SERPINA6, GPR26, LAMTOR2, LALBA,
PCDHA4, DDX39A, RPL14, HEATR9, PID1, POU1F1, CELA1, FAM240B, SPATA17, GYS2, LCN2, OSER1, PNLIPRP2, FBLN7, BBS1, FAAP100, ATXN7L2, TMEM219, DAAM1, ECI1, PDHX, OR2A5, CCDC80, AAR2, SELE,
ABL1, GABRG2, GNL2, CIMIP2A, VIM, GARIN5B, GYS1, CD300LB, IL2, GNA15, ZNF641, PMVK, KIAA1755, ARSI, DEFB125, G6PC2, NEIL2, KIF21A, RENBP, ADRB3, CD79A, AKAP11, CDC34, WFDC5, KDM6B,
MIER3, GIMAP5, PSMC3IP, PTCD3, MCOLN3, ARMC9, SPAG4, ZNF519, ESD, TAS2R46, SPINT4, ISCA1, PHF20L1, VPS13B, LDAH, IL12A, TRIM69, HMOX2, CD4, PLA2G4D, TMEM154, SPACA7, CEP164, DGKE, IRAK1,
CEP128, NPB, ZFYVE9, GABARAPL1, RRAGA, RTP1, B3GNT5, ABHD16B, TBL3, ACBD3, NPR2, FCHSD2, SH2D1B, INTU, SMOX, MS4A18, ECHDC3, OSTN, TSEN34, GDPD1, PFDN1, POLR3E, PDE5A, CTSO, BCL7B,
HFE, CEBPB, NLRP3, CEACAM19, PANX1, FBXO43, PHF11, GAB2, SPPL2A, KYNU, DRD5, MAPRE2, STX19, SCLY, OR5K2, KCNE1, IL10, DHRS7C, RNF168, CD59, INHA, TIMM10, VEGFD, CKS1B, IMPG1,
CALCOCO1, TFE3, MNMIP1, SOAT2, PIH1D1, HGFAC, ALDH16A1, PCARE, CTTNBP2, MUSK, KRT76, KLHL28, TRIM38, DYNC1H1, MTFR2, LYPD2, BLNK, CUL9, TEX50, VAC14, PMP22, HOXD1, SMARCA4, CREG1, BIRC7,
CNOT10, FMN1, PLAC1, SPAG1, P2RY6, SLITRK6, STX3, APOL6, STK40, AP4S1, FAM107A, MAP4K2, COL16A1, TF, VMA21, TATDN3, GADL1, LIPN, DCUN1D4, SYNPO2L, TOE1, LOXL3, PLAAT1, TRAPPC9, S100A14,
NUP43, RNF138, NKX2-3, MRPL40, PRPH2, GPIHBP1, FANCE, MDC1, ACSL5, VAV1, CRABP2, CLEC16A, BEAN1, RPL36, NLRC3, TXN2, GCNT4, HS6ST2, WASHC4, LFNG, METAP1, STIMATE, ATP5PO, POLR1F, RFX5,
TJAP1, SLC28A2, ERICH4, LMO3, DPP10, VMP1, CUZD1, NLRX1, MMP12, RLN3, PDE6B, FAM168A, SERPINB5, AQP4, DYDC1, THRA, WDR47, PDAP1, BUD31, PCDHGA7, SNRPN, OR5M1, PVR, NTN1, RAB5C,
TBCEL, SHPRH, NAF1, COL9A2, CYP2R1, RADIL, SPAG6, PPP1R3B, CX3CR1, HEBP1, FAM234B, SCN2A, RAP2B, CFAP107, DIXDC1, PLXNA3, SPICP3, ZC3H6, FAM169A, RAB20, TINAGL1, IFT57, CPB1, NDUFA2, CMTM1,
BMP10, CDHR4, RBM8A, ANKS3, DNAAF8, NICOL1, HOXD9, GAL3ST1, DDI2, BMPR2, BLOC1S2, ASPNAT, TRAPPC6A, BLOC1S3, DNAAF1, NOL6, DAGLB, SRPK2, PLPP1, PURA, FGL1, IGIP, TRAPPC1, TMEM150C, SPATA3,
TMEM42, TUBGCP3, TRIML1, SNX12, CYB561, SPIRE2, ATP2C2, FKBP4, ACRV1, ZIK1, ABCA7, OMA1, LDB2, FAM234A, DCDC2C, UHMK1, AGXT2, VPS18, DNMBP, DTD1, HARS1, ZFP41, MRC2, AMER2, SERPINI2,
TMED9, LAX1, RPL36AL, GLMN, STX5, AIFM2, CFP, TMEM235, NUDT19, LIPC, OSR2, DNAJB12, LPO, ST3GAL3, AIRE, MROH7, SOX9, MYT1, GUCY2C, SPDYE21, MUC4, USP20, OR5D16, COLEC12, DPYSL4,
GRIA3, OR52E4, PRR15, VAMP1, CC2D1B, PRRT1B, ERMP1, HPGD, ADCK5, SLC1A7, RNF125, CDH26, SLC6A16, TAF3, RNF7, MYLK4, CDS2, UQCRB, TDRKH, INS, EFNA2, C4A, ANKS4B, CMA1, NRAS,
PMS1, ORMDL1, PCBP1, FBP1, STARD10, NOMO3, CAVIN1, CRACR2B, HR, LRRC55, IL4, AOAH, FBXO4, SAMTOR, PLA2G5, CDKL3, RUSF1, WDR11, KLK12, LY6E, CASD1, GPR19, PDE6G, LRRC3B, NPRL3,
BCL10, IL13, KCNK7, CA14, CFC1B, GCGR, OTUD1, UBE2G1, CNBD2, GLT6D1, BPIFB4, TDRD3, CACNA1C, PCYT1B, ARRB2, CKM, GLYAT, PSD3, ROCK2, SPINK1, CDH19, BICC1, ATG9B, CCN3, RPLP1,
METTL5, PPIP5K1, PHLDB1, DNAH2, ARHGDIB, LYZL6, SLC16A12, PIWIL4, INPP5J, GOSR2, FUCA2, ATP13A5, URI1, BMPR1B, APOF, TMEM92, SLC8A1, SHISA6, GPR153, FAM3B, MPP4, ZNF551, CHAMP1, COL15A1, USP29,
MINDY4, NME7, SCYL2, GGT6, SCAF8, XK, SPATA9, LRCOL1, ERCC6, SLC37A4, PCSK5, NMRAL1, KDM6A, YJU2B, IQCN, PSAPL1, KAT2B, ADH1B, RAB4A-AS1, HEXA, MYBPC1, ANAPC7, MYL1, CMAS, KLF17,
SFRP4, GSTM4, BCAN, BCO1, PCNX4, GNE, FBXL22, PIDD1, DKK4, RNF182, PIRT, ADCY1, MICALL2, ANXA10, TAS1R1, EPHX4, GPR83, KIF5C, FAM167B, IHO1, GORASP1, TTC21A, EDN3, TLR8, ZNF775,
UBE2S, SMIM33, SLC22A12, PADI6, HOMEZ, PLTP, CR2, HSPB7, RFPL4B, NASP, AVL9, LRRC26, LRRN3, FOXB1, MBD4, ITGB7, CPA6, AP1B1, NDN, MRPS18A, ACBD7, DCPS, CCSER2, RAD54L, POMGNT1,
TASOR, PRSS27, FYN, H2BC5, FHIP2B, HACE1, S100A8, INKA1, STARD4, PIP4P2, FKBP1B, GNB1L, NPDC1, AGPAT1, ACVR1B, SPDL1, GLRX, LONP1, PANK3, AZIN2, EGFL7, ZCWPW2, TNFSF13, LRRC7, PHYKPL,
CABP4, TPPP2, SVOP, KRTAP7-1, LUC7L2, CBLL1, CHRNA1, CNIH3, HEATR4, LRRC32, ADCYAP1, NT5C, STMN2, KIR2DL4, GALNT14, LGALS7B, HAT1, IL31RA, GSC, MYO18B, IPO11, KDM4A, FAM89B, PRSS16, PTK6,
DDX3X, DGCR8, GALNT1, MOCS2, NANP, KLHL36, NINL, COL25A1, SCN8A, ACSS1, SAMD7, CIB4, CD164L2, WEE1, KLK9, AMIGO3, PRDX2, CEP83, THSD8, UBQLNL, MOCS1, OR2V2, NDUFAF4, ATP1A4, PEMT,
OR5AU1, LMNB1, PWWP2A, CPNE6, ODAPH, SALL2, GABRG1, SOX18, LGALS1, TNIP3, PRRG3, SLC4A2, EPC2, CHST12, SRP54, FAN1, GMIP, TXNL4A, CPAMD8, TNFAIP6, CYP1A1, CCL19, UBE2D3, TTLL2, CES3,
KIAA0753, TCHHL1, CXCR1, FGFBP1, STX1A, CLCA2, CCDC85B, OR51G1, ZFAND2B, ACBD5, FAM209B, NDUFA10, OR6K3, KIFC1, ZNF394, CATSPERE, RAB27A, HID1, IL9R, CRISPLD2, SLC6A15, PRMT5, VPS25, TAS2R1, ERLN,
LOX, ZFAND2A, PCM1, FAM222B, NAIF1, LTF, RETN, MRPL18, ZNF322, SLC23A1, BDP1, MIA3, BNIPL, GALNTL6, RAD51AP1, CCDC71L, TULP4, SELENBP1, ZNF324B, KDM1B, FAM162A, MIX23, PTGIR, AGR2, CYB561A3,
UNC45B, FLCN, H2AC1, FETUB, NKX2-2, DDIAS, GUK1, PNMA3, ROBO1, RBBP8, ARHGAP15, MGST2, GOLGB1, GALNT6, DMAP1, TESC, MAP2K1, PCMTD2, FOLH1, UBASH3B, SPDYA, PSMD11, SPACA4, LGMN, MTMR7,
BLTP3B, ACO1, JARID2, ITCH, KIF3C, THOC6, CS, TVP23A, PEPD, PIK3R6, MSANTD1, SUCLA2, CLDN19, SSUH2, PSMB4, LHX2, TMEM120B, SLAIN1, CCDC12, CAVIN2, NAGK, RBM4B, ARL2, CSTL1, DMTF1,
QTMAN, TTC1, PCDH17, ZNF623, AARS2, CLIP4, AMIGO2, MTG2, LIPM, ANGEL2, SMARCA2, ANKEF1, CRYM, GDPD3, ACP4, PRRG4, ATP6V0D1, RAD51, MLEC, RAI2, CYP2F1, CDCA3, SOCS4, IQCF1, USP5,
ZHX1, ABCB10, TNP2, METTL13, PNOC, GPR149, KDF1, TRIM27, EXOC3L2, SEC61A2, RABEPK, RSPH1, VPS72, CRAMP1, LRRC74A, RITA1, AREG, LTK, EPHA6, TEX36, MRC1, PI16, GINS3, SUPT4H1, LRRN4CL,
BROX, SLC24A1, MMP16, ZNF473, SLC35B2, SMUG1, SCGB3A2, TNFRSF18, CDT1, TMEM245, IMMT, NFKBIL1, MAB21L3, OC90, DZANK1, APLNR, HMGXB4, EML6, RNF128, TXNDC17, PDZK1, EIF5A2, TNIP2, NFIB, OR8J3,
GADD45B, SDR9C7, CFAP126, ANGPTL3, GNPDA2, OR7G3, CRISP2, LYRM7, LAMA4, XPO4, OR6C74, PIK3C2A, FFAR4, PRRC2C, KLRG1, TSC22D2, NRBF2, DEFB132, NSMCE1, C2CD4C, CLEC4E, GPR50, AHNAK, PHLPP2, MFGE8,
SH2D6, SNAPC3, MAD1L1, NUDT1, CFAP97D1, CSDE1, TLR7, PPM1D, RLIG1, SCRN1, MSL1, BLCAP, DST, SH2D4B, AGTRAP, BEND6, TRAPPC14, H2BC4, GSAP, FXYD1, DENND6A, COX19, ADGRF4, TMEM98, EIF4A3,
DPP6, PLAAT5, PARL, NEUROD4, NUP214, LOC102724652, SRCAP, ORC6, LGI1, OR6C2, ABHD3, ROM1, KRTAP13-2, SERINC2, DAZAP2, SH3GL3, ABHD11, MIURF, PRLH, ENTHD1, DOCK7, NCAPG2, FRMPD3, CFAP70, CALHM1,
STYK1, ANKRD33, CRCP, NSD1, ASL, EIF4EBP2, TRIM2, TYK2, OSBPL6, SLC47A1, CD5, MBOAT7, OR8K5, SP8, OR5BS1, PSPH, CCDC42, POLR3D, KRT4, NLRP2, FITM2, BCAT2, MAP3K20, VIT, GRB14,
CDCP1, SPC25, RPSA, DPY19L2, STEAP1B, SYBU, IGSF1, IL13RA1, GZMM, MRPL51, RNASET2, OR9A4, TRA2A, PRKCA, SIPA1L1, ALDH6A1, CFB, CENPO, PPP1R21, KDM8, RNASEK, DZIP3, SOAT1, CIP2A, FASTK,
SLC30A4, TLCD4, PSMA7, SS18L1, GABRA2, TSPAN17, OR52P1, ANKDD1B, CCDC170, NSUN5, DNAAF3, CTNNAL1, RNF224, KRTAP15-1, IL1R2, TRAPPC3L, HYDIN, PTCHD1, UPK1B, UBE2J1, ITM2C, HP1BP3, POLR1B, TRMT2A, SPRY4,
RANBP1, CLSPN, AEBP1, SREK1IP1, KCNK10, CBY3, OR5M3, PRMT2, ENPEP, TPP2, UBQLN1, ITIH2, DMPK, TRIM3, ZNF398, ASB8, ASIC4, ANKS6, CARD14, PDE6C, NGFR, APOA4, ZDHHC13, SHLD2, URAD,
BUB1, NONO, HBS1L, TIPE3, ASAH2, SYSRN, IFT52, LACTB, RAB3A, SPATA32, SH3YL1, STEAP4, HCAR3, UTP25, DNAH11, ARMH3, M6PR, ZNF570, SCN1B, SCGN, OPN4, TUBGCP5, HSH2D, ELOVL2, WDR7,
CXCL13, DCAF12L2, TNFRSF4, APOLD1, GCDH, PAQR8, ATP2A1, P2RY4, CLIP3, RNF26, EMB, AQP3, B4GAT1, PRSS56, ZNF382, NDUFB8, ALCAM, TMEM174, TEKT1, IBTK, PM20D1, TRUB1, TRPC5, PATE3, LSG1,
FHOD1, FOXI1, HSF2, RASA4B, ZNF384, ARHGEF10L, CAPN8, TPTE, SIGLEC15, SOD3, IRGC, HERPUD1, TAS1R2, LMF1, MAEA, PCDHB6, ARMC12, SCARB1, TUT1, CXCL6, CABCOCO1, ZNF786, ASCC1, ANAPC16, SPOUT1,
PAF1, CREM, HAVCR2, RIPPLY2, MRPL42, RPS6KA2, ZMYND12, PPCS, PYCR2, GPCPD1, F12, LETM1, PHETA1, RIPK3, MRPS11, DNER, RTP4, OR2L8, MAP3K3, DEFB4B, MYF5, SLC25A13, CSGALNACT2, ERICH5, LCN6,
MTNR1A, ZNF831, GLTP, RCC1L, FREM3, CDSN, SH3D19, ABCB9, GRB2, KIAA1614, SLC22A16, FAM236B, DEGS2, CHD6, SCGB2A1, LYPD3, TEKT4, TNFSF12, PPP1R18, SERPING1, CIAO1, TMEM127, RFC5, CHMP2A, CA12,
CDA, CDKL2, RCAN2, PAFAH1B2, GRIK5, ISM1, SIK3, TCN2, SDC3, SCRN2, TSPAN31, PARK7, CTDSPL2, CD34, PGAM5, RAD17, DNASE1L1, CD27, RNASE4, HLA-DRB5, TIMP1, MUC5AC, YARS2, SLC12A1, ABO,
GP1BB, ANXA9, MVP, GLT8D2, GDF15, HSDL2, LYAR, POC1A, ZBTB49, LYNX1, COMMD7, DUSP29, PIGQ, NHLRC4, IGFBP2, TMEM45A, OR52E5, HOXC4, ZW10, OR4D2, MRTO4, UBR4, EMC1, DEFB105B, PLS1,
ACTR2, TMEM267, INKA2, FIRRM, NCR1, RD3L, PTHLH, PTH1R, TFDP2, CEBPD, GPR87, CCDC85C, BLMH, ARHGAP8, NRDE2, DLGAP3, DACT3, ARMCX5, GPRASP1, ZRANB2, CBFA2T3, GTF2IRD1, SLC12A9, RAD51B, ZC2HC1A,
MELK, SLC5A9, OR8S1, TLR4, ZNF18, DIP2C, SLC25A16, PKHD1L1, GPRC6A, KCNH5, SLC2A2, GPC1, PLEKHS1, ANGPT4, PRSS37, FAM3C, PLD4, ADAM23, AATF, TSNAX, PNRC1, SNW1, CD109, NIPSNAP1, NCBP2,
NCBP2AS2, IL20RA, MRGBP, GASK1B, OR13H1, KIFC2, IL31, TMEM276, ZFTRAF1, PHLDA3, NR1I2, CCT4, NANOS3, TEX44, VCPKMT, CARNS1, SP6, GABPA, CCNB3, LEKR1, SERPINB12, PPP1R12B, DHDH, STAT1, G3BP1,
PNPLA3, GOLGA8G, DNAJC5, ITK, SPATA45, CLDND2, TOMM6, FIBCD1, BHMT2, DMGDH, DYRK4, CHRM4, LRG1, TRPM5, KCNE3, DDIT3, SNAP29, NAPSA, LRRC8E, OR52R1, STYX, PDE4C, CRTAC1, PAX4, CHRNE,
RWDD3, MRGPRE, SAV1, OR5W2, PITX3, TENM4, KIDINS220, DAB2IP, EVI5L, GPR108, KRTAP5-11, MYL12A, CLCNKA, MYOM1, MAB21L1, ARAP1, OPLAH, CDH9, IL36RN, PRRT3, ARMC5, RCBTB2, SIGLEC9, SRL, PDGFD,
TES, ODAD4, LIPK, TMEM35A, HCN4, IDI2, SDHC, SLC10A3, SYT10, GFOD1, OR51E2, OR51C1, HS3ST1, HECTD3, FNIP1, SLC22A1, APOBEC3H, HOXA2, EIF3CL, DPY19L1, PITRM1, TRAPPC3, IL22, ZFYVE26, FAM193A,
SFTPC, SLC5A11, PFKP, NVL, TRIM26, MICA, ZNF575, KIF11, PLCB4, JCAD, WDR35, DUSP10, STEEP1, APOM, SAXO1, METTL14, SLAMF8, PGK1, OTOGL, OR4C11, SGPP2, TPO, TRIM47, HBE1, ZNF475,
CRHBP, OR2W1, AQP11, ARID3B, SPRR4, SF3B5, ZNF541, ARFGAP3, GOT2, PCDHB13, TIMM22, ATXN7L3, GPHA2, TCP10L, OCSTAMP, INTS10, MAFG, AOX1, LRTM1, CPSF6, S100A3, CCL28, MASP2, GSTM3, FAM32A,
AADAC, LRRC14B, ADAMTS16, FXYD4, ANO1, KPTN, COG6, SNX10, FIS1, ZFP64, CDY2A, CIDEC, FNBP4, SLC45A1, ATP13A3, KMT2B, PITPNM2, INSYN2B, RCN3, MCC, PCDHAC2, AGFG1, KCNK18, HCST, OR1F1,
GSR, HSPA9, ZBTB7B, UBE2Z, SCAP, CIMIP7, ACAA1, SLC24A5, SDR42E1, HMCES, SRI, XPO6, CFAP61, MIEN1, TGM1, CST7, POM121L12, TMEM102, TUNAR, AUNIP, TUBB2A, UNC93A, GARIN1A, CPA2, CRYL1
